ANKHD1-EIF4EBP3
Homo sapiens, Enrichr library BioPlex 2017

Set type: proteins that physically interact with the named protein or belong to its complex
Resource: http://bioplex.hms.harvard.edu/

Genes (18):
NOB1, BATF3, FGF8, TGIF2LY, FGF3, TRIM41, ZFC3H1, MAGEA1, IRF9, RORC, HOXC4, TRMT2A, SPATA1, CDC16, TCEANC2, ZC3H3, ZNF414, STX11
